Organism: Danio rerio
Source: Alliance of Genome Resources disease annotations
Evidence codes: IEA electronic annotation

Associated genes (1):
- nrl (neural retina leucine zipper): implicated via orthology, IEA based on NRL (Hsa)

Disease: enhanced S-cone syndrome 2
A retinal disease that is characterized by an increased number of cones in the retina, primarily those expressing S-cone opsins that has material basis in compound heterozygous and homozygous mutation in the NRL gene on chromosome 14q11.
Identifier: DOID:0061232
Synonyms: ESCS2
Parent terms: is a enhanced S-cone syndrome
